Organism: Homo sapiens
Source: miEAA, GO Annotations indirect mature

microRNAs (128):
hsa-let-7b-5p hsa-let-7e-5p hsa-miR-101-3p hsa-miR-103a-3p hsa-miR-106a-3p hsa-miR-107 hsa-miR-10b-3p hsa-miR-1208 hsa-miR-122b-3p hsa-miR-124-3p hsa-miR-1250-3p hsa-miR-1256 hsa-miR-1273h-5p hsa-miR-129-5p hsa-miR-130b-3p hsa-miR-142-3p hsa-miR-149-3p hsa-miR-150-5p hsa-miR-15a-5p hsa-miR-15b-5p hsa-miR-16-5p hsa-miR-1827 hsa-miR-195-5p hsa-miR-200b-3p hsa-miR-200c-3p
hsa-miR-21-3p hsa-miR-21-5p hsa-miR-2116-3p hsa-miR-221-3p hsa-miR-223-5p hsa-miR-24-3p hsa-miR-26b-5p hsa-miR-30b-3p hsa-miR-3119 hsa-miR-3150b-3p hsa-miR-3201 hsa-miR-320a-3p hsa-miR-335-5p hsa-miR-338-3p hsa-miR-34a-5p hsa-miR-34c-5p hsa-miR-3611 hsa-miR-3689a-3p hsa-miR-3689b-3p hsa-miR-3689c hsa-miR-374a-5p hsa-miR-374b-3p hsa-miR-374c-3p hsa-miR-423-5p hsa-miR-424-5p
hsa-miR-4280 hsa-miR-4289 hsa-miR-429 hsa-miR-4310 hsa-miR-4314 hsa-miR-4482-3p hsa-miR-449a hsa-miR-449b-5p hsa-miR-4502 hsa-miR-4519 hsa-miR-4524a-5p hsa-miR-4524b-5p hsa-miR-4530 hsa-miR-4649-3p hsa-miR-4659a-5p hsa-miR-4659b-5p hsa-miR-4688 hsa-miR-4711-5p hsa-miR-4713-5p hsa-miR-4721 hsa-miR-4728-5p hsa-miR-4738-3p hsa-miR-4776-3p hsa-miR-4784 hsa-miR-4790-3p
hsa-miR-4791 hsa-miR-486-3p hsa-miR-497-5p hsa-miR-5007-3p hsa-miR-5008-5p hsa-miR-5010-3p hsa-miR-503-5p hsa-miR-505-3p hsa-miR-5088-5p hsa-miR-532-3p hsa-miR-548aa hsa-miR-548ac hsa-miR-548ap-3p hsa-miR-548b-3p hsa-miR-548bb-3p hsa-miR-548d-3p hsa-miR-548e-5p hsa-miR-548h-3p hsa-miR-548t-3p hsa-miR-548z hsa-miR-5590-5p hsa-miR-607 hsa-miR-6073 hsa-miR-6132 hsa-miR-622
hsa-miR-645 hsa-miR-646 hsa-miR-648 hsa-miR-6499-3p hsa-miR-6510-5p hsa-miR-6512-3p hsa-miR-6720-5p hsa-miR-6743-5p hsa-miR-6776-5p hsa-miR-6779-5p hsa-miR-6780a-5p hsa-miR-6785-5p hsa-miR-6796-3p hsa-miR-6799-5p hsa-miR-6836-5p hsa-miR-6838-5p hsa-miR-6861-5p hsa-miR-6871-5p hsa-miR-6883-5p hsa-miR-7106-5p hsa-miR-7112-3p hsa-miR-7151-5p hsa-miR-7157-5p hsa-miR-7159-3p hsa-miR-744-5p
hsa-miR-765 hsa-miR-8084 hsa-miR-891b

microRNA set: chromocenter (GO:0010369)
